Transcription factor: PAX8 (paired box 8)
Species: Homo sapiens
Database: TFLink, small- and large-scale evidence

Targets (2083):
A3GALT2, A4GALT, AARD, AARSD1, ABCB5, ABCB8, ABCC3, ABCE1, ABCG1, ABHD13, ABHD15, ABHD4, ABHD8, ACACB, ACBD5, ACBD7, ACER3, ACHE, ACLY, ACOT13, ACOT4, ACOX1, ACP7, ACSF3, ACTG1,
ACTL6A, ACTMAP, ACTR3, ACVR1C, ACY3, ADA, ADA2, ADAM10, ADAM8, ADAMTSL4, ADD2, ADGRA1, ADGRB1, ADGRE5, ADGRG1, ADH4, ADIPOQ, ADM, ADNP, AEN, AFF3, AGBL3, AGPAT3, AGPS, AGR3,
AHI1, AHNAK, AHSA2P, AIP, AK4, AKAP17A, AKAP19, AKAP9, AKR1A1, AKR1D1, AKR7A2, ALDH1A2, ALDH1L2, ALG2, ALG8, ALX3, ALX4, AMDHD2, AMY2B, AMZ2, ANAPC1, ANKAR, ANKDD1B, ANKFY1, ANKH,
ANKRD28, ANKRD31, ANKRD40, ANKRD49, ANP32D, ANP32E, ANXA2, AP2B1, AP5Z1, APEX1, APIP, APOBR, APOLD1, APRT, AQP9, AQR, AR, ARC, ARF1, ARFGAP3, ARHGAP17, ARHGAP28, ARHGDIA, ARHGEF7, ARID4A,
ARID4B, ARL3, ARL4A, ARL4C, ARL5B, ARMCX1, ARMCX4, ARMH4, ARPC4, ARPC4-TTLL3, ARPP21, ARRDC2, ARSJ, ASAP2, ASB16, ASCL4, ASF1A, ASH1L, ASIC3, ASPH, ASXL2, ATE1, ATF6, ATG101, ATG16L1,
ATG3, ATP13A1, ATP13A3, ATP1B3, ATP2B1, ATP2B3, ATP4A, ATP5F1D, ATP5MC1, ATP6V0A1, ATP6V0A2, ATP6V0D1, ATP6V0E1, ATP6V1D, ATP6V1E1, ATP6V1G1, ATPAF1, ATR, ATXN7, AXDND1, B3GALNT2, B3GALT6, B3GAT3, B3GNT5, B4GALNT3,
B4GALT3, BABAM2, BAD, BAG3, BAG6, BAK1, BAP18, BARHL2, BASP1, BATF3, BAX, BAZ2A, BBC3, BBS1, BBS9, BCAR3, BCKDHA, BCL11A, BCL11B, BCL7A, BEST3, BICRA, BIRC7, BKGD, BLTP2,
BMF, BMP3, BMPR2, BOC, BPIFB4, BRAT1, BRD2, BRD3, BRF2, BRI3, BRI3BP, BRME1, BRSK2, BRWD3, BTAF1, BTBD2, BTF3L4, BTG2, BTNL3, C10orf67, C11orf16, C11orf24, C12orf43, C14orf93, C17orf75,
C19orf38, C19orf85, C1orf174, C1QTNF6, C1S, C21orf58, C2CD5, C2orf68, C2orf92, C5orf34, C6orf89, C7orf25, C8G, C8orf76, C9orf78, CABP5, CACHD1, CACNA1F, CACNA2D3, CALM1, CALM2, CALM3, CALML6, CALU, CALY,
CAMK2D, CAMKMT, CAMLG, CANX, CAP1, CAPG, CAPN10, CAPN2, CAPNS1, CAPS2, CARHSP1, CARM1, CARS1, CARS2, CASC3, CASP7, CATSPERD, CAVIN3, CBLL2, CBR3, CBX4, CBX5, CBX8, CBY3, CCDC110,
CCDC112, CCDC163, CCDC167, CCDC17, CCDC186, CCDC22, CCDC25, CCDC47, CCDC59, CCDC8, CCDC88C, CCDC92, CCER2, CCL13, CCL21, CCN1, CCN2, CCNB2, CCNC, CCND3, CCNF, CCNG2, CCNJ, CCNJL, CCNL1,
CCR2, CCS, CCT4, CCT5, CCT7, CCT8, CD109, CD163, CD2BP2, CD34, CDC16, CDC20B, CDC42SE1, CDC45, CDCA4, CDCA5, CDH1, CDH15, CDH20, CDK12, CDK17, CDK19, CDK4, CDK5RAP1, CDKL3,
CDS2, CEACAM20, CEBPZOS, CELF4, CELF6, CENPL, CENPN, CENPP, CENPS, CEP131, CEP19, CEP43, CEP72, CEP95, CERS1, CETN3, CETP, CFAP300, CFAP52, CFAP61, CFDP1, CGGBP1, CGREF1, CHAMP1, CHCHD7,
CHD2, CHIA, CHKA, CHML, CHPT1, CHRM1, CHST1, CHST6, CIBAR1, CIDEA, CITED2, CKAP5, CLCC1, CLCN6, CLCN7, CLDN6, CLEC4F, CLEC6A, CLN3, CLN5, CLNS1A, CLTC, CLVS2, CMYA5, CNBD2,
CNBP, CNMD, CNNM2, CNOT1, CNOT12, CNOT2, CNR1, CNST, CNTN2, CNTRL, COA6, COG3, COG4, COL23A1, COL5A1, COMMD1, COMMD10, COMMD9, COPA, COPE, COPG1, COPS4, COQ2, COQ4, CORO2A,
CORO6, COX20, CPAP, CPS1, CPSF1, CRACR2B, CRADD, CRAT, CRCT1, CREB3L2, CRKL, CRYL1, CRYZ, CSAG1, CSE1L, CSF2, CSF2RB, CSNK1G1, CSNK1G2, CSPG4, CST8, CTIF, CTNNA1, CTNNA3, CUEDC2,
CUL1, CUL7, CWC22, CX3CL1, CXCL1, CXCR4, CXCR5, CYB5A, CYCS, CYP20A1, CYP4F22, CYP4F8, CYREN, CYRIB, DACT2, DAGLB, DARS2, DAZL, DBF4, DBX2, DCAF11, DCAF8, DCP1A, DCTPP1, DDA1,
DDC, DDIT4, DDN, DDOST, DDX21, DDX39B, DDX49, DDX55, DDX56, DDX6, DEAF1, DEFB132, DEMA1, DENND1A, DEPDC1, DEPP1, DERL1, DGCR8, DGUOK, DHH, DHRS13, DHRS7, DHRSX, DHX29, DHX8,
DIDO1, DIO2, DIP2A, DIP2B, DIPK1C, DIRAS1, DLGAP5, DLX3, DLX4, DMBX1, DMGDH, DNA2, DNAAF9, DNAH2, DNAI3, DNAJB8, DNAJC10, DNAJC11, DNAJC2, DNAJC25, DNAJC25-GNG10, DNAJC8, DNASE2, DNM1, DNPEP,
DOC2A, DOCK9, DOK5, DOP1B, DPP7, DPY19L4, DPYD, DPYSL3, DRAM1, DRC12, DRG2, DROSHA, DSN1, DSP, DSTN, DTL, DTWD2, DUSP23, DUSP4, DVL2, DYNC1I1, DYNC1LI1, DYNC2I2, DYNLL1, DYRK1A,
DYRK2, DYSF, E2F1, E2F3, E2F6, EBF1, EBLN2, ECE2, ECI2, EDAR, EDEM1, EDN1, EEF1AKMT4, EEF1AKMT4-ECE2, EEF1E1-BLOC1S5, EEF2, EFCAB11, EFCAB12, EFCAB8, EFHB, EFHC2, EFR3B, EFTUD2, EGFR, EID1,
EIF2A, EIF2AK3, EIF2B5, EIF2D, EIF3A, EIF3L, EIF4G1, EIF5B, ELAPOR1, ELAVL1, ELAVL2, ELMOD2, ELOB, ELOVL1, ELOVL2, EMC4, EME2, EMG1, EML2, EMP1, EMX2, ENC1, ENO4, ENOPH1, ENOSF1,
ENPEP, ENTPD6, EOLA2, EP300, EPB41, EPB41L4B, EPC1, EPHX1, EPHX2, EPM2A, EPRS1, EPYC, ERFL, ERICH5, ERMP1, ERVV-2, ESCO1, ESPL1, ESS2, ESYT1, ETFBKMT, EVA1C, EXOC4, EZH2, F2R,
FABP1, FABP4, FADS2, FADS3, FAF1, FAM107A, FAM117B, FAM13A, FAM174C, FAM220A, FAM222B, FAM240A, FAM240B, FAM241B, FAM3C, FAM43A, FANCA, FANCC, FANCG, FANCM, FAR2, FARS2, FASN, FASTKD2, FASTKD4,
FAT4, FBXL14, FBXL15, FBXL16, FBXL17, FBXL3, FBXO16, FBXO28, FBXO32, FCHO1, FCMR, FEN1, FFAR2, FGD2, FGD4, FGF19, FGFBP2, FICD, FKBP2, FKBP3, FLG, FLOT2, FLRT2, FLT4, FMC1,
FMO5, FN1, FN3K, FNBP4, FNDC1, FNDC3A, FOSB, FOSL2, FOXD1, FOXD2, FOXO6, FOXP4, FOXRED1, FPGS, FRS3, FRZB, FSD1, FUT7, FUZ, FXR1, FXYD7, FZD1, G3BP2, GAB2, GABARAPL1,
GABPB2, GALM, GALNT11, GALNT9, GALR1, GANAB, GANC, GAPVD1, GARIN1A, GARIN6, GAS2, GAS7, GATC, GCAT, GCC2, GCDH, GCN1, GCSAML, GDF1, GDF15, GDF5-AS1, GDPD2, GDPGP1, GEMIN6, GET4,
GFPT1, GGA2, GGCX, GID8, GIPC1, GIPR, GLDC, GLG1, GLI4, GLP1R, GLUL, GLYR1, GMEB1, GMEB2, GMPPB, GMPR2, GMPS, GNA15, GNAI3, GNAZ, GNB1L, GNG11, GNL1, GNRHR, GOLGA3,
GOLGA6L2, GOLGA8A, GOLM2, GORAB, GOSR1, GPATCH4, GPBP1, GPIHBP1, GPKOW, GPM6B, GPR149, GPR160, GPR176, GPR25, GPR78, GPR83, GPX4, GRB10, GRHPR, GRIN3A, GRIN3B, GRK4, GRXCR2, GSDMB, GSTCD,
GSTO1, GSTP1, GTF2A1, GTF2A2, GTF2H1, GTF2I, GTF3A, GTF3C5, GTF3C6, GTPBP2, GTSF1L, GUK1, GXYLT1, H1-6, H2AC11, H2AC25, H2AC7, H2BC1, H2BC4, H2BC5, H3-3A, H3C1, H4C1, HACD1, HACD2,
HACL2, HAMP, HAPLN4, HAPSTR1, HARS2, HAS1, HAUS8, HAVCR1, HAVCR2, HBP1, HCAR1, HCFC1, HDGF, HEATR5A, HEG1, HELZ2, HENMT1, HERC5, HERPUD1, HEXIM1, HGSNAT, HHEX, HIGD2B, HILPDA, HIPK1,
HIRA, HJV, HK2, HK3, HLA-DMB, HLX, HMGA2, HMGB2, HMGN4, HMGN5, HMOX1, HMOX2, HNMT, HNRNPA3, HNRNPCL1, HNRNPD, HNRNPDL, HNRNPK, HNRNPR, HOMEZ, HOOK3, HOXA13, HOXA6, HOXC5, HOXC6,
HPS5, HRNR, HS2ST1, HS3ST4, HSD17B11, HSD17B14, HSF2BP, HSP90B1, HSPA5, HSPA9, HSPE1, HSPE1-MOB4, HTD2, HYCC1, IARS1, IBA57, IBTK, ID3, IDH3G, IDI1, IDNK, IDO1, IFIT1, IFIT1B, IFIT3,
IFITM2, IFNA6, IFT80, IGF1, IGFBP1, IGFBPL1, IGLJ4, IGLON5, IGLV3-12, IGSF9B, IKZF4, IL11, IL12B, IL12RB1, IL17RB, IL1A, IL23A, IL36RN, IL5, IL6, ILF2, ILF3, INSC, INSIG1, INTS1,
INTS7, IP6K2, IPO7, IPO8, IPO9, IQCE, IQCN, IQGAP2, IRF2, IRF2BP1, IRS2, IRX1, ISCA1, ISCU, ISOC2, ISX, ISY1, ITGA8, ITGB2, ITGB8, ITIH5, ITPA, JARID2, JMJD1C, JMY,
KANK4, KANSL1L, KAT5, KAT6A, KBTBD4, KCNAB3, KCNG4, KCNJ14, KCNJ9, KCNK2, KCNMA1, KCNMB3, KCTD20, KDELR2, KDM5C, KEAP1, KHDC3L, KHSRP, KIAA0040, KIAA0753, KIAA1210, KICS2, KIF2C, KIF6, KIF7,
KLF1, KLF15, KLF16, KLHL11, KLHL14, KLHL15, KLHL34, KLHL38, KLHL4, KLHL5, KLK9, KLKB1, KMT2D, KMT2E, KMT5B, KNSTRN, KNTC1, KRT27, KRT35, KRT86, KRTAP13-2, KRTAP5-10, L1CAM, LAMP1, LAMTOR4,
LAMTOR5, LANCL1, LARS1, LCA5, LEO1, LETMD1, LGI4, LHX9, LIMK1, LIN54, LIN7B, LINC03043, LINGO1, LIPA, LIPG, LIPT2, LMAN2, LMAN2L, LMTK2, LNX2, LOC100509620, LOC440313, LOXL1, LPIN2, LRBA,
LRCH3, LRCOL1, LRFN1, LRG1, LRIG2, LRP1, LRP11, LRP2BP, LRP6, LRRC4B, LRRC59, LRTOMT, LSG1, LSM10, LSM14A, LSM4, LTAP1, LTF, LUC7L3, LYLDT1, LYPD4, LYSMD3, LZIC, LZTR1, MAB21L1,
MAD2L1, MAD2L1BP, MADCAM1, MAFF, MAGEL2, MAGOHB, MAJIN, MAN1A2, MANF, MAP2K1, MAP2K2, MAP3K21, MAP3K8, MAP4, MAPK14, MAPKAPK3, MARCHF11, MARCHF6, MARCHF8, MARCHF9, MARCOL, MARF1, MARVELD1, MAST1, MAST2,
MAT2A, MBD5, MBD6, MBLAC2, MBP, MCF2L, MCM9, MCOLN1, MCOLN2, MCTP2, MDM2, MDM4, MED18, MED25, MED28, MED29, MED4, MED8, MEGF6, MEIS3, MELTF, MEMO1, MESD, METAP1, METTL13,
METTL18, METTL21A, METTL25, METTL5, MFF, MFN1, MGAT2, MGME1, MGST2, MICU1, MIER1, MIF4GD, MIGA2, MIIP, MINDY2, MINDY3, MISFA, MKLN1, MKNK2, MKRN2, MKRN3, MKS1, MKX, MLEC, MLLT11,
MLXIP, MMACHC, MMP17, MMS19, MND1, MOB1A, MOGS, MORF4L1, MOV10L1, MPC1, MPST, MPZ, MPZL1, MRFAP1, MROH9, MRPL1, MRPL40, MRPL47, MRPS18B, MRPS30, MRPS35, MRRF, MRTFA, MSH4, MSH6,
MSL2, MSRB1, MSX1, MT1G, MT1H, MT2A, MTA1, MTAP, MTERF1, MTERF2, MTERF3, MTERF4, MTFP1, MTIF2, MTMR14, MTMR4, MTMR7, MTMR8, MTPN, MTRES1, MTREX, MTRNR2L11, MX1, MXRA7, MXRA8,
MYC, MYCN, MYDGF, MYL12B, MYL6, MYLK, MYNN, MYO1A, MYO9B, MYOCOS, MZT2A, MZT2B, N4BP3, NAA38, NAA40, NAB2, NABP2, NACA, NANOGP8, NAPA, NAPEPLD, NAPSA, NARS1, NAXD, NBPF19,
NCAM1, NCAM2, NCAPD2, NCBP2, NCBP2AS2, NCEH1, NCK1, NCOA3, NCOA5, NCOA7, NCSTN, NDNF, NDUFA2, NDUFAB1, NDUFB5, NDUFB9, NDUFS1, NDUFS4, NDUFS5, NEDD4L, NEK6, NELFB, NEMP1, NEURL2, NFE2L1,
NFIA, NFKB2, NFS1, NFYC, NGLY1, NHERF1, NID2, NINJ2, NISCH, NKAP, NKAPL, NKX2-1, NKX6-2, NME1, NME2, NME3, NMNAT1, NMU, NNMT, NOD2, NOG, NOL11, NOL9, NONO, NOP10,
NOP14, NOP56, NOTCH2NLA, NOX4, NPC1, NPEPL1, NPR3, NR1D2, NR1H3, NR1I2, NR2F1, NRDC, NRIP3, NRSN1, NSUN6, NT5C3B, NTN1, NTRK3, NUDCD2, NUDT12, NUDT14, NUDT5, NUP133, NUP214, NUP35,
NUP50, NUS1, NUTM1, NXF1, OAF, OBSCN-AS1, ODR4, OGFR, OGT, OIT3, OLFML3, OR10AD1, OR10H3, OR13C4, OR1E1, OR1N2, OR2D2, OR2T27, OR2T35, OR4D10, OR51J1, OR52B6, OR52N1, OR52N4, OR56B4,
OR5K2, OR7C2, OR8S1, ORM1, OSBP, OSER1, OSGEP, OSGEPL1, OSTC, OTUB1, OXA1L, OXER1, P2RY11, P2RY12, P4HB, P4HTM, PAAF1, PAAT, PABIR2, PABPN1, PABPN1L, PAH, PAK2, PAN2, PAN3,
PAPSS2, PARD3, PARD6B, PARP1, PATJ, PAX8, PAXIP1, PBLD, PCBP1, PCBP2, PCDHGB6, PCP4, PCYT1A, PCYT1B, PDCD2L, PDCL2, PDE10A, PDGFB, PDGFC, PDIA4, PDIA6, PDK1, PDLIM4, PDSS1, PDZD2,
PELP1, PEMT, PER1, PFDN4, PFKFB4, PGAP3, PGCKA1, PHB2, PHLDA1, PHOX2B, PHYHIPL, PI3, PICALM, PIEZO1, PIGG, PIGZ, PIK3C2B, PIK3CB, PIP4K2C, PIP4P1, PIP5KL1, PITHD1, PJA2, PKP2, PKP4,
PLA2G2C, PLAGL2, PLAU, PLCB2, PLCD1, PLCL1, PLEKHB1, PLEKHG2, PLEKHG3, PLEKHG5, PLEKHM3, PLET1, PLIN5, PLK3, PLP2, PLPP7, PLTP, PMAIP1, PMEL, PMP2, PNISR, PNO1, PNPLA3, PNPLA8, PNRC2,
POFUT1, POLB, POLD3, POLDIP3, POLE3, POLG2, POLR1B, POLR2A, POLR2C, POLRMT, POU3F4, PPARG, PPFIBP1, PPIB, PPP1R15B, PPP1R3D, PPP1R8, PPP4R3A, PPP6R1, PPY, PQBP1, PRAP1, PRCC, PRDM13, PRDM15,
PREPL, PRKAA1, PRKCE, PRKCSH, PRKD1, PRKD2, PRM3, PRND, PRNT, PRPF19, PRPF38B, PRPS1, PRR16, PRR25, PRR34, PRRC2C, PRRG1, PRRX1, PRSS2, PRSS33, PRSS37, PSD3, PSMB7, PSMC4, PSMC5,
PSMD7, PSMD8, PSMG1, PSMG2, PSRC1, PSTK, PTBP1, PTCD3, PTGER2, PTGER4, PTGES3, PTGIS, PTMA, PTPN1, PTPN5, PTPRG, PTPRT, PUS1, PUS10, PUSL1, PXN, PXT1, PYROXD2, QDPR, QKI,
QPCT, QRFPR, QRSL1, QSER1, RAB13, RAB23, RAB25, RAB30, RAB34, RAB40B, RAB42, RAB5A, RAB5B, RAB5IF, RAB8B, RAD51B, RAD51D, RAD52, RAD9A, RAG1, RALGDS, RAN, RANBP17, RANBP2, RAP1B,
RAP1GAP2, RARRES2, RASGRF1, RASGRF2, RASSF2, RASSF8, RBBP4, RBFA, RBM10, RBM15, RBM25, RBM3, RBM5, RBM8A, RBPMS2, RCBTB1, RCL1, RCN2, RCOR1, REEP3, RELN, RERG, REV3L, REXO4, RFLNA,
RFPL3, RGL2, RGN, RGS1, RGS12, RGS8, RGSL1, RHAG, RHBDD1, RHBDF1, RHEB, RHO, RHOT2, RHOV, RHPN2, RIBC1, RIGI, RINT1, RIOK1, RIOK2, RIPK4, RIT1, RMI1, RNASEK, RNASEK-C17orf49,
RND2, RNF126, RNF130, RNF149, RNF157, RNF166, RNF215, RNF34, RNF38, RNF8, ROPN1B, RP9, RPAP3, RPL11, RPL13, RPL17, RPL17-C18orf32, RPL18, RPL24, RPL34, RPL37, RPL38, RPL39, RPL7A, RPL8,
RPLP0, RPN1, RPP14, RPP25L, RPS11, RPS13, RPS15, RPS17, RPS18, RPS21, RPS24, RPS8, RPUSD4, RRAGC, RRM1, RRM2, RRP1, RRP1B, RRP8, RSAD2, RSPH6A, RSRC2, RTBDN, RTCB, RTF2,
RTKN, RTL10, RTN3, RTP4, RUFY1, RWDD2A, RWDD3, RYR1, S100A11, S100A5, S100A9, SAC3D1, SACK1C, SAMD8, SAP30, SAP30L, SART3, SCAF11, SCARB1, SCCPDH, SCD, SCFD2, SCN1B, SCN2B, SCNM1,
SCNN1A, SCUBE2, SCYGR1, SDAD1, SDC3, SDCBP2, SDF2L1, SDS, SEC13, SEC22B, SEC24A, SEC24C, SEC61A2, SEC61B, SELENOW, SEMA4A, SEPHS2, SEPSECS, SERINC1, SERPINA12, SERPINH1, SETD1B, SETDB1, SF3B3, SF3B5,
SFMBT2, SFPQ, SFR1, SFT2D2, SFXN2, SGCB, SGF29, SH2D6, SH3BGR, SH3TC1, SHB, SHLD3, SHMT2, SHPK, SIL1, SIRT7, SKA2, SLBP, SLC10A3, SLC10A4, SLC12A2, SLC12A6, SLC13A3, SLC15A5, SLC16A3,
SLC17A5, SLC1A4, SLC20A1, SLC22A1, SLC22A12, SLC22A15, SLC22A23, SLC22A6, SLC24A1, SLC25A10, SLC25A12, SLC25A2, SLC25A28, SLC25A33, SLC25A41, SLC26A11, SLC26A8, SLC27A5, SLC2A6, SLC30A7, SLC30A9, SLC33A1, SLC35E2B, SLC35G6, SLC37A3,
SLC39A3, SLC39A6, SLC39A7, SLC3A1, SLC5A5, SLC66A3, SLC6A6, SLC7A11, SLC8A3, SLC9B1, SLC9C1, SLC9D1, SLFN12L, SLIT3, SLTM, SMAP2, SMARCC2, SMC2, SMG9, SMIM12, SMIM20, SMIM30, SNAI1, SNAP23, SND1,
SNRPA, SNRPD2, SNRPE, SNTN, SNW1, SNX18, SNX25, SNX27, SNX33, SNX7, SOD1, SON, SP1, SPAST, SPATA45, SPEN, SPINDOC, SPIRE2, SPMAP1, SPMIP1, SPMIP5, SPNS2, SPO11, SPOCK1, SPPL2B,
SPRED2, SPRING, SPRY2, SPRYD4, SPSB1, SPTY2D1, SQSTM1, SRCAP, SRD5A2, SRF, SRGAP3, SRM, SRP19, SRRM1, SRRM2, SRRT, SRSF10, SRSF3, SRSF6, SRXN1, SSBP1, SSR2, SSR3, SSU72, ST3GAL5,
ST8SIA4, ST8SIA6, STAG1, STAMBPL1, STARD10, STARD7, STAU1, STIL, STK33, STK36, STK40, STKLD1, STMP1, STOX1, STRAP, STT3B, STYK1, SUGP2, SUGT1, SUMO1, SUOX, SUPT3H, SUPT5H, SUPT7L, SUPV3L1,
SURF4, SUZ12, SWAP70, SYCE3, SYCP2L, SYNGAP1, SYNGR2, SYNRG, SYT10, SYT11, SYT2, SYT8, SYVN1, SZT2, TACR2, TADA2B, TAF12, TAF4, TAF5, TAF6, TAF8, TARS2, TAS1R2, TAS2R60, TASOR,
TATDN2, TBC1D10C, TBC1D15, TBC1D17, TBC1D2, TBC1D4, TBC1D8, TBCCD1, TBX3, TBXAS1, TCAF2C, TCP11L1, TEAD4, TERF2IP, TERT, TESC, TESMIN, TEX28, TFAM, TFB2M, TFDP1, TG, TGFBI, THAP5, THAP7,
THAP8, THOC7, THPO, TIAL1, TICAM2, TIGD2, TIMM13, TIMM17A, TIPE2, TJP3, TLE1, TM2D3, TM4SF5, TM9SF1, TM9SF4, TMC8, TMCO1, TMED10, TMED2, TMED7, TMED9, TMEM107, TMEM115, TMEM116, TMEM121,
TMEM132B, TMEM134, TMEM161B, TMEM165, TMEM17, TMEM177, TMEM179B, TMEM18, TMEM204, TMEM248, TMEM25, TMEM258, TMEM50B, TMEM51, TMEM52, TMEM59L, TMEM74, TMPRSS13, TMSB10, TMUB2, TNFRSF17, TNNC1, TNNC2, TNPO1, TNRC18,
TOE1, TOMM20, TOMM5, TOMM6, TOP1MT, TOP2A, TOP3B, TOPBP1, TOR1AIP1, TP53, TP53I13, TPM2, TPO, TPRA1, TPTE, TRAF3, TRAF4, TRAF6, TRAF7, TRAJ40, TRAJ5, TRAM1, TRAPPC10, TRAPPC13, TRARG1,
TRAV10, TRAV12-3, TRAV16, TRAV8-1, TRAV8-7, TRAV9-2, TRDJ2, TREML1, TRHR, TRIM32, TRIM41, TRIM62, TRIP6, TRMT10B, TRMT6, TRNT1, TRPM7, TRUB2, TSC22D4, TSEN15, TSHB, TSHR, TSHZ2, TSKS, TSLIG1,
TSLIG3C, TSNARE1, TSPAN12, TTC13, TTC21B, TTC24, TTC3, TTC4, TTC6, TTPA, TUBA1C, TUBE1, TUBGCP2, TULP4, TUT4, TWF2, TWIST1, TXNDC12, TXNDC9, TYK2, TYW1B, TYW3, UBA7, UBAP2, UBASH3A,
UBE2B, UBE2C, UBE2D2, UBE2H, UBE2J1, UBE2S, UBE2V1, UBE2V2, UBE2Z, UBE4B, UBR5, UBTD1, UBTD2, UCP2, UFD1, UFSP1, UGDH, UGGT1, UGT1A6, ULBP2, ULK1, UNC13D, UNC45A, UNCX, UPF3A,
UQCC4, UQCRHL, USF1, USP17L11, USP28, USP33, USP42, USP45, USP49, USP6NL, UTP15, UTP3, UTRN, UTS2B, UTS2R, VAMP2, VANGL2, VAPA, VCPKMT, VDAC1, VMP1, VPS26B, VPS28, VPS29, VPS33A,
VPS37C, VPS39, VPS45, VPS52, VPS72, VSIG10L2, VSIG8, WARS2, WASF2, WDR37, WDR44, WDR45B, WDR62, WDR70, WDR75, WNT11, WRAP53, WSCD1, WT1, XBP1, XPNPEP1, XPNPEP2, XPR1, XTBD1, XXYLT1,
XYLT1, YAE1, YARS2, YBX2, YDJC, YIPF5, YJU2B, YY1, ZBED1, ZBTB37, ZBTB41, ZBTB5, ZBTB7C, ZC3H10, ZC3H14, ZC3H15, ZC3H6, ZCCHC14, ZCCHC17, ZCCHC9, ZDHHC12, ZDHHC23, ZDHHC3, ZDHHC8, ZFAND3,
ZFHX2, ZFHX3, ZFP41, ZFPL1, ZFPM2, ZFR2, ZFYVE21, ZFYVE26, ZG16, ZHX3, ZMAT3, ZMPSTE24, ZNF106, ZNF124, ZNF14, ZNF143, ZNF146, ZNF148, ZNF160, ZNF169, ZNF177, ZNF18, ZNF184, ZNF207, ZNF227,
ZNF257, ZNF333, ZNF354A, ZNF382, ZNF397, ZNF41, ZNF44, ZNF45, ZNF460, ZNF462, ZNF492, ZNF497, ZNF507, ZNF518A, ZNF525, ZNF528, ZNF556, ZNF567, ZNF580, ZNF581, ZNF587B, ZNF589, ZNF607, ZNF618, ZNF621,
ZNF655, ZNF669, ZNF675, ZNF678, ZNF683, ZNF691, ZNF696, ZNF699, ZNF7, ZNF70, ZNF706, ZNF709, ZNF713, ZNF724, ZNF737, ZNF740, ZNF764, ZNF77, ZNF782, ZNF790, ZNF791, ZNF799, ZNF805, ZNF813, ZNF821,
ZNF830, ZNF84, ZNF891, ZNHIT2, ZP1, ZSCAN12, ZSCAN23, ZWILCH
